Organism: Homo sapiens
Source: CellMarker 2.0
Tissue: Blood vessel
Condition: normal

Marker genes (6):
- BPGM (bisphosphoglycerate mutase): experiment (PMID 32678909)
- Eryth: experiment (PMID 32678909)
- GYPA (glycophorin A (MNS blood group)): experiment (PMID 33597545)
- HBA1 (hemoglobin subunit alpha 1): experiment (PMID 33597545)
- HBG1 (hemoglobin subunit gamma 1): experiment (PMID 33597545)
- SNCA (synuclein alpha): experiment (PMID 32678909)

Cell type: Red blood cell (erythrocyte), Blood vessel
Cell Ontology: CL:0000232
Papers: Single-cell RNA sequencing reveals the cellular heterogeneity of aneurysmal infrarenal abdominal aorta. Cardiovascular research 2020 (PMID 32678909) | Single-cell transcriptional profiling of human thymic stroma uncovers novel cellular heterogeneity in the thymic medulla. Nature communications 2021 (PMID 33597545)
